# Null-3 iModulon

Organism: Bradyrhizobium diazoefficiens USDA 110
Source: iModulonDB, dataset modulome
Method: independent component analysis of an RNA expression compendium
Expression variance explained: 2.15%

Member genes:
- bsr3027
- blr5625
- blr0274
- bll2692
- blr6218
- blr0305
- blr7434
- bll2743
- bll7562
- bll2735
- bsr0862
- bll2737
- bll2734
- bll5837
- bll2736

Regulator: Null
Function: Null
Category: Uncharacterized
